sulfide
Homo sapiens, Harmonizome dataset GeneRIF Biological Term Annotations

Any sulfur molecular entity that involves either covalently bonded or anionic sulfur. (Chemical Entities of Biological Interest Ontology, CHEBI_26822)

Set type: biological term
Association: gene-biological term associations from literature-supported statements describing functions of genes
Measurement: association by literature curation

Genes (27):
- NOX1 (NADPH oxidase 1)
- ETHE1 (ETHE1 persulfide dioxygenase)
- WNT1 (Wnt family member 1)
- CHMP5 (charged multivesicular body protein 5)
- ICAM1 (intercellular adhesion molecule 1)
- CASP3 (caspase 3)
- NFU1 (NFU1 iron-sulfur cluster scaffold)
- PPARG (peroxisome proliferator activated receptor gamma)
- MAPK1 (mitogen-activated protein kinase 1)
- TST (thiosulfate sulfurtransferase)
- PDE5A (phosphodiesterase 5A)
- BCL2L11 (BCL2 like 11)
- ITPR1 (inositol 1,4,5-trisphosphate receptor type 1)
- MAP2K1 (mitogen-activated protein kinase kinase 1)
- TSTD1 (thiosulfate sulfurtransferase like domain containing 1)
- NOS3 (nitric oxide synthase 3)
- RAC1 (Rac family small GTPase 1)
- SQOR (sulfide quinone oxidoreductase)
- CACNA1H (calcium voltage-gated channel subunit alpha1 H)
- ROCK2 (Rho associated coiled-coil containing protein kinase 2)
- MCL1 (MCL1 apoptosis regulator, BCL2 family member)
- PRDX2 (peroxiredoxin 2)
- PRKN (parkin RBR E3 ubiquitin protein ligase)
- ITPR2 (inositol 1,4,5-trisphosphate receptor type 2)
- CXCL8 (C-X-C motif chemokine ligand 8)
- CTNNB1 (catenin beta 1)
- ROCK1 (Rho associated coiled-coil containing protein kinase 1)
